Organism: Homo sapiens
Source: DSigDB
Evidence: kinase inhibitor profiling, Roche panel

Targets (1):
- CDC7 (cell division cycle 7): Ki 12.5893 nM

Compound: Kinome_290
